Cell type: Myeloid cells, Pancreas
Species: Homo sapiens
Database: singleCellBase
Subtypes: Monocytes/macrophages
Papers: Single-Cell RNA Sequencing Reveals Stromal Evolution into LRRC15+ Myofibroblasts as a Determinant of Patient Response to Cancer Immunotherapy
Tissue: Pancreas

Markers, PMID 31699795 (2):
- C1QA (complement C1q A chain)
- HLA-DRA (major histocompatibility complex, class II, DR alpha)
